Organism: Dictyostelium discoideum
Source: Gene Ontology annotations
Aspect: molecular function
Evidence codes: IBA biological aspect of ancestor

Genes annotated directly (1):
- DDB_G0293188 (hypothetical protein): enables, IBA

Further genes annotated to more specific terms (82):
acbA acgA adcB adcC atg17 calA carA-1 carA-2 cdk8 cks1 csnk2b ctxA ctxB cycA cycB cycC cycD cycH cycK cycL dagA DDB_G0267588 DDB_G0268010 DDB_G0268786 DDB_G0269162
DDB_G0271728 DDB_G0274505 DDB_G0274833 DDB_G0275277 DDB_G0277391 DDB_G0277481 DDB_G0278627 DDB_G0279247 DDB_G0279487 DDB_G0280425 DDB_G0282851 DDB_G0283625 DDB_G0284307 DDB_G0285059 DDB_G0286347 DDB_G0286485 DDB_G0287381 DDB_G0287417 DDB_G0289007 DDB_G0292252 DDB_G0295785 DDB_G0302588 DG1105 fray1 fray2
gbpC gefA gefH gpaC gpaD gpbA grlL lkb1 lst8 mekA mobA mobB mobC pdeD pdeE pdkA pdkB pikA pikB pkaC pkaR pkbA prkag psrA rab1A
rasC rasD rasG rgaA rplP1 rplp1B wdr91

GO term: kinase regulator activity
Modulates the activity of a kinase, an enzyme which catalyzes of the transfer of a phosphate group, usually from ATP, to a substrate molecule.
Identifier: GO:0019207
Parent terms: is a enzyme regulator activity
Child terms with annotated genes: kinase activator activity (28); kinase inhibitor activity (11); protein kinase regulator activity (78); phosphatidylinositol 3-kinase regulator activity (2); 1-phosphatidylinositol-3-kinase regulator activity (1)
